positive regulation of B cell differentiation
Xenopus tropicalis, Gene Ontology annotations

Any process that activates or increases the frequency, rate or extent of B cell differentiation.

Identifier: GO:0045579
Synonyms: positive regulation of B lymphocyte differentiation; positive regulation of B-cell differentiation; positive regulation of B-lymphocyte differentiation; up regulation of B cell differentiation; up-regulation of B cell differentiation; upregulation of B cell differentiation
Parent terms: is a regulation of B cell differentiation; is a positive regulation of lymphocyte differentiation; is a positive regulation of B cell activation
Regulates: positively regulates B cell differentiation
Aspect: biological process
Evidence codes: IBA biological aspect of ancestor

Genes annotated directly (2):
- inpp5d (inositol polyphosphate-5-phosphatase D): involved in, IBA
- ppp2r3c (protein phosphatase 2 regulatory subunit B', gamma): involved in, IBA
